Organism: Homo sapiens
Source: Harmonizome dataset DisGeNET Gene-Disease Associations
Set type: disease
Association: gene-disease associations curated from genetic association studies
Measurement: genetic association by data aggregation from genome-wide association and other genetic association studies

Genes (13):
- F2 (coagulation factor II, thrombin)
- NPY (neuropeptide Y)
- VDR (vitamin D receptor)
- F5 (coagulation factor V)
- PLAU (plasminogen activator, urokinase)
- PLAT (plasminogen activator, tissue type)
- PRKCH (protein kinase C eta)
- NOTCH3 (notch receptor 3)
- ADH1B (alcohol dehydrogenase 1B (class I), beta polypeptide)
- NOS3 (nitric oxide synthase 3)
- ALOX5AP (arachidonate 5-lipoxygenase activating protein)
- HBA1 (hemoglobin subunit alpha 1)
- APOE (apolipoprotein E)

Gene list: Subcortical Infarction
Link: https://www.disgenet.org/browser/0/1/0/C0751014
